TTI1 (Homo sapiens): relations recorded in MSigDB transcription factor motif sets

TTI1 has its expression controlled by HNF4A; LEF1; MAZ; NR2F2; PITX2; PPARA; PPARG; YY1.